Organism: Homo sapiens
Source: miEAA, miRTarBase mature

microRNAs (2):
hsa-miR-19b-3p, hsa-miR-335-5p

microRNA set: SWT1
